Organism: Aspergillus nidulans FGSC A4
Source: Gene Ontology annotations
Aspect: cellular component
Evidence codes: IBA biological aspect of ancestor; IEA electronic annotation

Genes annotated directly (2):
- int6: part of, IBA; IEA
- tif32: part of, IBA; IEA

Genes annotated directly: part of, IEA (5):
AN7540, ANIA_10182, nip1, tif34, tif35

GO term: eukaryotic translation initiation factor 3 complex, eIF3e
An eukaryotic translation initiation factor 3 complex that contains the PCI-domain protein eIF3e.
Identifier: GO:0071540
Synonyms: eIF3e-containing eukaryotic translation initiation factor 3 complex
Parent terms: is a eukaryotic translation initiation factor 3 complex
